Organism: Homo sapiens
Source: Probes & Drugs

Targets (5):
- F10 (coagulation factor X): covalent; biochemical pActivity 4.52
- F2 (coagulation factor II, thrombin): biochemical pActivity 5.95
- PLAT (plasminogen activator, tissue type): biochemical pActivity 5.21
- PLAU (plasminogen activator, urokinase): covalent; biochemical pActivity 8.47
- PLG (plasminogen): biochemical pActivity 5.55

Compound: PD134833
